Organism: Homo sapiens
Source: Probes & Drugs

Targets (8):
- ABL1 (ABL proto-oncogene 1, non-receptor tyrosine kinase): cellular pActivity 4.68
- ACVR1B (activin A receptor type 1B): inhibitor
- PRKD2 (protein kinase D2): inhibitor; biochemical pActivity 6.33
- PRKD3 (protein kinase D3): inhibitor; biochemical pActivity 6.19
- RABL3 (RAB, member of RAS oncogene family like 3): inhibitor; biochemical pActivity 5.9
- TGFBR1 (transforming growth factor beta receptor 1): inhibitor; biochemical pActivity 8.86; cellular pActivity 8.0
- TGFBR2 (transforming growth factor beta receptor 2): inhibitor; biochemical pActivity 6.95
- TNIK (TRAF2 and NCK interacting kinase): inhibitor; biochemical pActivity 5.77

Compound: RepSox
